Organism: Mus musculus
Source: miEAA, GO Annotations indirect mature

microRNAs (13):
mmu-miR-466m-5p, mmu-miR-692, mmu-miR-466j, mmu-miR-5104, mmu-miR-466d-5p, mmu-miR-466k, mmu-miR-466l-5p, mmu-miR-452-3p, mmu-miR-466h-5p, mmu-miR-871-5p, mmu-miR-669m-5p, mmu-miR-466i-5p, mmu-miR-466n-5p

microRNA set: telomeric D-loop disassembly (GO:0061820)
